foxo (forkhead box, sub-group O)
Drosophila melanogaster, TFLink, small- and large-scale evidence

Targets (36):
- eEF1alpha1 (eukaryotic translation elongation factor 1 alpha 1)
- Asator (asator)
- CG34353 (uncharacterized protein)
- Gapdh2 (Glyceraldehyde 3 phosphate dehydrogenase 2)
- Hsp27 (Heat shock protein 27)
- l(3)04053 (lethal (3) 04053)
- CIA30 (Complex I intermediate-associated protein, 30 kDa)
- CG13887-RC
- CG7369 (uncharacterized protein)
- Rnp4F (RNA-binding protein 4F)
- CG1888 (uncharacterized protein)
- InR (Insulin-like receptor)
- CG8892 (uncharacterized protein)
- Galphai (G protein alpha subunit i)
- Ugalt (UDP-galactose transporter)
- MFS10 (Major Facilitator Superfamily Transporter 10)
- RpS3A (Ribosomal protein S3A)
- CG4592 (uncharacterized protein)
- Shc (SHC-adaptor protein)
- Lk6 (Lk6 kinase)
- PlexA (Plexin A)
- CG34126-RB
- eIF2Bbeta (eukaryotic translation initiation factor 2B subunit beta)
- CG13901 (uncharacterized protein)
- CG34126 (uncharacterized protein)
- RpL17 (Ribosomal protein L17)
- CG10747 (uncharacterized protein)
- Pyroxd1 (Pyridine nucleotide-disulfide oxidoreductase domain 1)
- HmgZ (HMG protein Z)
- CG12935 (uncharacterized protein)
- CG13887-RB
- Dpit47 (DNA polymerase interacting tpr containing protein of 47kD)
- brwl (brickwall)
- Lip4 (Lipase 4)
- CG13887 (uncharacterized protein)
- plexA-RB
